# CK1A

Organism: Homo sapiens
Source: Harmonizome dataset Kinase Library Serine Threonine Kinome Atlas
Set type: kinase
Association: substrate-kinase associations from high-thorughput phosphoproteomics data
Measurement: protein phosphorylation by PSPA

casein kinase 1, alpha 1.  (NCBI Entrez Gene Database, 1452)

Genes (100):
- TOP2B (DNA topoisomerase II beta)
- MTA2 (metastasis associated 1 family member 2)
- SLC2A13 (solute carrier family 2 member 13)
- TSC22D2 (TSC22 domain family member 2)
- ARHGEF16 (Rho guanine nucleotide exchange factor 16)
- PECAM1 (platelet and endothelial cell adhesion molecule 1)
- LIN37 (lin-37 DREAM MuvB core complex component)
- YLPM1 (YLP motif containing 1)
- ARHGAP35 (Rho GTPase activating protein 35)
- TAOK3 (TAO kinase 3)
- TTN (titin)
- TMEM35A (transmembrane protein 35A)
- MFAP3L (microfibril associated protein 3 like)
- DDX21 (DExD-box helicase 21)
- TXNDC17 (thioredoxin domain containing 17)
- ZBTB24 (zinc finger and BTB domain containing 24)
- LGALS3 (galectin 3)
- EIF1AX (eukaryotic translation initiation factor 1A X-linked)
- EIF1AY (eukaryotic translation initiation factor 1A Y-linked)
- CHD3 (chromodomain helicase DNA binding protein 3)
- CHD4 (chromodomain helicase DNA binding protein 4)
- CAMSAP2 (calmodulin regulated spectrin associated protein family member 2)
- CAMSAP3 (calmodulin regulated spectrin associated protein family member 3)
- HYPK (huntingtin interacting protein K)
- NCOR1 (nuclear receptor corepressor 1)
- PDZD8 (PDZ domain containing 8)
- TMEM9 (transmembrane protein 9)
- POLD1 (DNA polymerase delta 1, catalytic subunit)
- PHLDB2 (pleckstrin homology like domain family B member 2)
- CEP131 (centrosomal protein 131)
- PGRMC2 (progesterone receptor membrane component 2)
- TTC7B (tetratricopeptide repeat domain 7B)
- PRPF38A (pre-mRNA processing factor 38A)
- DYSF (dysferlin)
- MYPN (myopalladin)
- AHNAK2 (AHNAK nucleoprotein 2)
- PLEKHA6 (pleckstrin homology domain containing A6)
- NUP205 (nucleoporin 205)
- FAM171A1 (family with sequence similarity 171 member A1)
- AREL1 (apoptosis resistant E3 ubiquitin protein ligase 1)
- PCLAF (PCNA clamp associated factor)
- SON (SON DNA and RNA binding protein)
- DHX57 (DExH-box helicase 57)
- TRIP4 (thyroid hormone receptor interactor 4)
- NEXN (nexilin F-actin binding protein)
- ARHGDIA (Rho GDP dissociation inhibitor alpha)
- NKX2-2 (NK2 homeobox 2)
- NPHP1 (nephrocystin 1)
- ANKIB1 (ankyrin repeat and IBR domain containing 1)
- ELFN2 (extracellular leucine rich repeat and fibronectin type III domain containing 2)
- TCOF1 (treacle ribosome biogenesis factor 1)
- DOCK9 (dedicator of cytokinesis 9)
- DOCK7 (dedicator of cytokinesis 7)
- SLC4A2 (solute carrier family 4 member 2)
- FGA (fibrinogen alpha chain)
- STIM1 (stromal interaction molecule 1)
- SNCG (synuclein gamma)
- RMDN3 (regulator of microtubule dynamics 3)
- SLC45A4 (solute carrier family 45 member 4)
- MS4A2 (membrane spanning 4-domains A2)
- NASP (nuclear autoantigenic sperm protein)
- USP15 (ubiquitin specific peptidase 15)
- MINDY3 (MINDY lysine 48 deubiquitinase 3)
- FANCB (FA complementation group B)
- GPATCH2 (G-patch domain containing 2)
- SORBS1 (sorbin and SH3 domain containing 1)
- MAP1A (microtubule associated protein 1A)
- MAP1B (microtubule associated protein 1B)
- CDC34 (cell division cycle 34, ubiquitin conjugating enzyme)
- MGA (MAX dimerization protein MGA)
- XRCC1 (X-ray repair cross complementing 1)
- ERCC6 (ERCC excision repair 6, chromatin remodeling factor)
- TCAP (titin-cap)
- CD247 (CD247 molecule)
- PAGE1 (PAGE family member 1)
- KIAA1328 (KIAA1328)
- SLC7A8 (solute carrier family 7 member 8)
- CASC3 (CASC3 exon junction complex subunit)
- ITPKB (inositol-trisphosphate 3-kinase B)
- FER (FER tyrosine kinase)
- SYNRG (synergin gamma)
- MCRS1 (microspherule protein 1)
- TSC1 (TSC complex subunit 1)
- NPEPPS (aminopeptidase puromycin sensitive)
- STAG2 (STAG2 cohesin complex component)
- ISLR2 (immunoglobulin superfamily containing leucine rich repeat 2)
- EXOSC3 (exosome component 3)
- NAP1L4 (nucleosome assembly protein 1 like 4)
- TRIM28 (tripartite motif containing 28)
- BRWD1 (bromodomain and WD repeat domain containing 1)
- PDXDC1 (pyridoxal dependent decarboxylase domain containing 1)
- PRKDC (protein kinase, DNA-activated, catalytic subunit)
- JSRP1 (junctional sarcoplasmic reticulum protein 1)
- DHX16 (DEAH-box helicase 16)
- GCOM1 (GCOM1, MYZAP-POLR2M combined locus)
- CUX1 (cut like homeobox 1)
- KRT8 (keratin 8)
- SNN (stannin)
- GPAM (glycerol-3-phosphate acyltransferase, mitochondrial)
- UPK3BL1 (uroplakin 3B like 1)
